Compounds and their targets, Probes & Drugs
Organism: Homo sapiens
Each line gives the genes, then the name.

ALDH1A1 (biochemical pActivity 4.6); TGR (biochemical pActivity 4.85) -> WAY-349836
ALDH1A1 (biochemical pActivity 4.6); TRPV2 (cellular pActivity 5.79); ADGRF1 (agonist) -> Docosahexaenoyl Ethanolamide
ALDH1A1 (biochemical pActivity 4.65) -> Tetraphthalaldehydic acid
ALDH1A1 (biochemical pActivity 4.65) -> Furfuryl acetate
ALDH1A1 (biochemical pActivity 4.65) -> WAY-646959
ALDH1A1 (biochemical pActivity 4.65) -> WAY-389528
ALDH1A1 (biochemical pActivity 4.65) -> WAY-304480
ALDH1A1 (biochemical pActivity 4.65) -> WAY-304116
ALDH1A1 (biochemical pActivity 4.65) -> PD226850
ALDH1A1 (biochemical pActivity 4.65) -> PD227137
ALDH1A1 (biochemical pActivity 4.65) -> PD232652
ALDH1A1 (biochemical pActivity 4.65) -> Hexane-2,5-dione
ALDH1A1 (biochemical pActivity 4.65); GAA (biochemical pActivity 5.9) -> PD229802
ALDH1A1 (biochemical pActivity 4.65); MAPK1 (biochemical pActivity 4.4) -> WAY-310880
ALDH1A1 (biochemical pActivity 4.65); MAPT (biochemical pActivity 4.75) -> Docosatrienoic Acid
ALDH1A1 (biochemical pActivity 4.65); PKM (biochemical pActivity 8.1) -> PD229710
ALDH1A1 (biochemical pActivity 4.66); PMP22 (biochemical pActivity 4.12); MTOR (cellular pActivity 4.58) -> U-75302
ALDH1A1 (biochemical pActivity 4.7) -> CLORSULON
ALDH1A1 (biochemical pActivity 4.7) -> PIPERONYLIC ACID
ALDH1A1 (biochemical pActivity 4.7) -> PD075975
ALDH1A1 (biochemical pActivity 4.7) -> WAY-296830
ALDH1A1 (biochemical pActivity 4.7) -> GLYSOBUZOLE
ALDH1A1 (biochemical pActivity 4.7) -> PD232519
ALDH1A1 (biochemical pActivity 4.7); AMPC (biochemical pActivity 5.15); RORC (biochemical pActivity 4.45) -> PD231788
ALDH1A1 (biochemical pActivity 4.7); AMPC (biochemical pActivity 5.35); HTT (biochemical pActivity 5.65) -> WAY-620595
ALDH1A1 (biochemical pActivity 4.7); AMPC (biochemical pActivity 6.2); TGR (biochemical pActivity 4.05) -> WAY-313194
ALDH1A1 (biochemical pActivity 4.7); FFP (biochemical pActivity 4.2); MAPT (biochemical pActivity 4.65) -> PD053041
ALDH1A1 (biochemical pActivity 4.7); HTT (biochemical pActivity 5.15); L3MBTL1 (biochemical pActivity 4.7) -> PD225911
ALDH1A1 (biochemical pActivity 4.7); KMT2A (biochemical pActivity 5.3); MEN1 (biochemical pActivity 5.3) -> PD230334
ALDH1A1 (biochemical pActivity 4.7); MAPT (biochemical pActivity 5.5) -> PD230826
ALDH1A1 (biochemical pActivity 4.7); NPSR1 (biochemical pActivity 5.0); LMNA (biochemical pActivity 4.7) -> WAY-332716
ALDH1A1 (biochemical pActivity 4.7); NS1 (biochemical pActivity 6.3); GAA (biochemical pActivity 5.0) -> PD096054
ALDH1A1 (biochemical pActivity 4.7); PKM (biochemical pActivity 5.5); TGR (biochemical pActivity 4.75) -> PD227589
ALDH1A1 (biochemical pActivity 4.7); POLB (biochemical pActivity 6.1); HPGD (biochemical pActivity 4.8) -> WAY-347799
ALDH1A1 (biochemical pActivity 4.7); RAB9A (biochemical pActivity 5.25); SMN1 (biochemical pActivity 4.8) -> ML340 Analog
ALDH1A1 (biochemical pActivity 4.7); SMN1 (biochemical pActivity 7.0) -> WAY-298601
ALDH1A1 (biochemical pActivity 4.7); TGR (biochemical pActivity 5.0) -> WAY-297759
ALDH1A1 (biochemical pActivity 4.7); TIM10 (biochemical pActivity 4.43) -> PD228536
ALDH1A1 (biochemical pActivity 4.72); FFP (biochemical pActivity 4.4); REP (biochemical pActivity 5.34) -> VANITIOLIDE
ALDH1A1 (biochemical pActivity 4.75); AMPC (biochemical pActivity 5.1); GAA (biochemical pActivity 4.3) -> WAY-331211
